Organism: Macaca mulatta
Source: Gene Ontology annotations
Aspect: biological process
Evidence codes: IEA electronic annotation

Genes annotated directly (3):
- PLXNA3 (plexin A3): involved in, IEA
- SEMA3F (semaphorin 3F): involved in, IEA
- PLXNA4 (plexin A4): involved in, IEA

GO term: branchiomotor neuron axon guidance
The process in which a branchiomotor neuron growth cone is directed to a specific target site. Branchiomotor neurons are located in the hindbrain and innervate branchial arch-derived muscles that control jaw movements, facial expression, the larynx, and the pharynx.
Identifier: GO:0021785
Synonyms: BMN axon guidance; branchial motor axon guidance; special visceral motor neuron axon guidance
Parent terms: is a motor neuron axon guidance
